Organism: Rattus norvegicus
Source: Rat Genome Database disease ontology annotations
Evidence codes: ISO sequence orthology

Genes annotated directly (11):
- Oxtr (oxytocin receptor): ISO PMID:30308385
- Apol2 (apolipoprotein L2): ISO PMID:17205118
- Slc6a4 (solute carrier family 6 member 4): sexual dimorphism, ISO PMID:21140256
- Htr1a (5-hydroxytryptamine receptor 1A): ISO PMID:26926882
- Nrg1 (neuregulin 1): susceptibility, ISO PMID:27353026
- Ehmt2 (euchromatic histone lysine methyltransferase 2): ISO PMID:30321610
- Htr1b (5-hydroxytryptamine receptor 1B): sexual dimorphism, ISO PMID:28923721 | susceptibility, ISO PMID:12496953
- Adra2a (adrenoceptor alpha 2A): sexual dimorphism, ISO PMID:21140256
- Calm2 (calmodulin 2): ISO PMID:17205118
- Sema3b (semaphorin 3B): ISO PMID:17205118
- Drd4 (dopamine receptor D4): ISO PMID:34828440 | onset, ISO PMID:33544778

Further genes annotated to more specific terms (267):
Abca1, Abcb1a, Acads, Ache, Acsl6, Actg2, Adh1c, Adh5, Adora2a, Ager, Aif1, Ak5, Akt1, Aldh2, Ankk1, Aoah, Apc2, App, Arc, Arrb2, Astn2, Avp, Bace1, Bche, Bdnf,
Bmal1, Calb1, Calm1, Camk2a, Camk2b, Camk2n1, Camk4, Cartpt, Casp3, Casp8, Casp9, Cast, Cat, Cchcr1, Cckar, Ccl5, Cd4, Cd40lg, Cd55, Cd8a, Cdh13, Cdk20, Cdk5, Cfh, Chrm5,
Chrna3, Chrna5, Chrna6, Chrnb4, Clock, Cnr1, Cnr2, Col28a1, Comt, Creb1, Crebbp, Crh, Crhbp, Crhr1, Crhr2, Cry1, Csmd1, Cubn, Cyp27b1, Cyp2d4, Cyp2e1, Cyp46a1, Dagla, Daglb, Dbh,
Dbi, Dcstamp, Dcx, Dlg4, Drd1, Drd2, Drd3, Ep300, Ephx1, Ercc1, Faah, Fdft1, Fdps, Fgf2, Fhit, Fkbp15, Fkbp5, Fmr1, Fos, Fosb, Fshb, Gabbr1, Gabbr2, Gabra2, Gabrb3,
Gabrg2, Gad1, Gad2, Gal, Galr1, Gata4, Gcc1, Gdnf, Gfap, Ggt1, Ghsr, Gja1, Gphn, Gria1, Gria2, Grin1, Grin2a, Grin2b, Grm2, Grm5, Gstm1, Gstp1, Gstt1, Hcrt, Hdac2,
Hdac8, Hmgb1, Homer2, Hs3st4, Htr2a, Htr2c, Htr3a, Htr3b, Htr6, Htr7, Igf2, Il10, Il1b, Il6, Kcnj6, Kcnn2, Large1, Lhb, Lingo2, Lrp1, Maoa, Map2k5, Mapk1, Mapk14, Mapk3,
Mapk8, Mb, Mc4r, Mcm5, Mgll, Mir146a, Mir191, Mir195, Mir206, Mir21, Mir30a, Mki67, Mmp2, Mmp9, Mtarc1, Mtarc2, Myo5b, Napepld, Ncam1, Ncstn, Ngf, Nos1, Npas2, Npy, Npy1r,
Npy2r, Npy5r, Nr3c1, Nr3c2, Ntf3, Ntrk2, Oprd1, Oprk1, Oprl1, Oprm1, Oxt, Pcolce2, Pde4b, Pde4d, Pde6c, Pdyn, Penk, Per1, Per2, Per3, Pick1, Plat, Pnoc, Pomc, Pou5f1,
Ppara, Prdm2, Prkaca, Prkg1, Prl, Prokr2, Psd3, Raly, Rapgef5, Rbfox1, Rela, Rest, Rgs10, Rgs17, Rgs2, Rgs4, Rpl18a, Scarb1, Sell, Serpina5, Sgcz, Sh3rf3, Shbg, Slc1a2, Slc6a3,
Slc6a9, Slc7a11, Smyd3, Snca, Sod1, Sox2, Spi1, Spn, Srebf2, St3gal2, St6gal1, St6galnac2, Stat3, Syp, Tacr1, Tacr3, Tas2r118, Tas2r138, Tbx19, Tf, Tgfb1, Timeless, Tlr2, Tlr3, Tlr4,
Tlr5, Tlr6, Tlr7, Tlr8, Tlr9, Tnf, Tph1, Tph2, Traf6, Trpa1, Trpm3, Trpv1, Usp48, Vip, Vwf, Zfp385d, Zfp423

Disease: substance abuse
A substance-related disorder that involves a maladaptive pattern of substance use leading to significant impairment in functioning.
Identifier: DOID:302
Synonyms: substance abuses
Parent terms: is a substance-related disorder
Child terms with annotated genes: opioid abuse (28); antidepressant type abuse (5); alcohol use disorder (187); phencyclidine abuse (7); amphetamine abuse (98); cocaine abuse (39); polysubstance abuse (1); Intravenous Substance Abuse (1); cannabis abuse (20)
